carbohydrate binding
Homo sapiens, miEAA, miRPathDB GO Molecular function mature

microRNAs (1):
- hsa-miR-6716-3p
